e6e7
Homo sapiens, Harmonizome dataset GeneRIF Biological Term Annotations

Set type: biological term
Association: gene-biological term associations from literature-supported statements describing functions of genes
Measurement: association by literature curation

Genes (16):
- RBL2 (RB transcriptional corepressor like 2)
- CHD6 (chromodomain helicase DNA binding protein 6)
- RBPJ (recombination signal binding protein for immunoglobulin kappa J region)
- ID1 (inhibitor of DNA binding 1)
- NFKB1 (nuclear factor kappa B subunit 1)
- MIR100 (microRNA 100)
- KMT2E (lysine methyltransferase 2E (inactive))
- HMGA1 (high mobility group AT-hook 1)
- TP53 (tumor protein p53)
- CDKN2A (cyclin dependent kinase inhibitor 2A)
- NOTCH1 (notch receptor 1)
- AHR (aryl hydrocarbon receptor)
- VEGFA (vascular endothelial growth factor A)
- KCNIP3 (potassium voltage-gated channel interacting protein 3)
- HTRA1 (HtrA serine peptidase 1)
- ERBB2 (erb-b2 receptor tyrosine kinase 2)
